Organism: Mus musculus
Source: Alliance of Genome Resources curated wild-type expression
Aspect: anatomical structure

Genes expressed here (17):
- Als2 (alsin Rho guanine nucleotide exchange factor): (TS28, knock-in reporter) PMID:15686953
- Arg2 (arginase type II): (TS27, RNA in situ) PMID:12049781
- Dach1 (dachshund family transcription factor 1): (TS24, immunohistochemistry) PMID:11543628
- Dlk1 (delta like non-canonical Notch ligand 1): (TS24, immunohistochemistry) PMID:30888503
- Dlk2 (delta like non-canonical Notch ligand 2): (TS24, immunohistochemistry) PMID:30888503
- Fut4 (fucosyltransferase 4): (TS24, immunohistochemistry) PMID:6113181
- Gtf2ird1 (general transcription factor II I repeat domain-containing 1): (TS28, knock-in reporter) PMID:17239664
- Id1 (inhibitor of DNA binding 1, HLH protein): (TS24, RNA in situ) PMID:8922523
- Id2 (inhibitor of DNA binding 2): (TS24, RNA in situ) PMID:8922523
- Napsa (napsin A aspartic peptidase): (TS25, RNA in situ) PMID:11575428
- Ndrg1 (N-myc downstream regulated gene 1): (TS24, RNA in situ) PMID:10381566
- Serpinh1 (serine (or cysteine) peptidase inhibitor, clade H, member 1): (TS25, immunohistochemistry) PMID:9880238
- Slc31a1 (solute carrier family 31, member 1): (TS28, RNA in situ) PMID:11391004
- Spp1 (secreted phosphoprotein 1): (TS27, immunohistochemistry) PMID:7785919; (TS26, immunohistochemistry) PMID:7785919
- Stx3 (syntaxin 3): (TS28, immunohistochemistry) PMID:10535319
- Stxbp2 (syntaxin binding protein 2): (TS28, immunohistochemistry) PMID:10535319
- Tff3 (trefoil factor 3, intestinal): (TS26, immunohistochemistry) PMID:28485250; (TS25, immunohistochemistry) PMID:28485250

Structure: renal convoluted tubule
Identifier: EMAPA:35725
Parent terms: part of cortical renal tubule
